Organism: Homo sapiens
Source: Enrichr library PheWeb 2019
Set type: genes mapped to variants associated with a trait
Resource: http://pheweb.sph.umich.edu/

Genes (16):
AL590867.1, ARHGAP42, BCOR, CCBE1, CRACD, CSRP3, CTNND2, E2F8, FGF1, MGAT5B, PNLIPRP3, RARB, RP11-10A14.4, RRP7A, RUNDC3B, ZNF431

Gene set: Gingival and periodontal diseases
